GOBP_CONDITIONED_PLACE_PREFERENCE
Mus musculus, MSigDB 2026.2.Mm, GO biological process

conditioned place preference

Exact source: GO:1990708

Members (15):
Bdnf, Cartpt, Csmd1, Gria1, Gria2, Grm5, Gsk3b, Ntsr1, Oprk1, Oprl1, Sigmar1, Slc1a1, Slc6a4, Srcin1, Tacr3
